lymphoid progenitor cell differentiation
Bos taurus, Gene Ontology annotations

The process in which a precursor cell type acquires the specialized features of a lymphoid progenitor cell. Lymphoid progenitor cells include progenitor cells for any of the lymphoid lineages.

Identifier: GO:0002320
Parent terms: is a hematopoietic progenitor cell differentiation
Aspect: biological process
Evidence codes: IEA electronic annotation; ISS sequence or structural similarity

Genes annotated directly (3):
- BATF (basic leucine zipper ATF-like transcription factor): involved in, ISS
- BMP4 (bone morphogenetic protein 4): involved in, IEA; ISS
- SHH (sonic hedgehog signaling molecule): involved in, IEA
